# Headache last month 6159 1

Organism: Homo sapiens
Source: Enrichr library UK Biobank GWAS v1
Set type: genes mapped to variants associated with a trait
Resource: https://www.ukbiobank.ac.uk/tag/gwas/

Genes (55):
AFF1, PRSS16, KANSL1, NR2F1, SDCCAG8, TGFBR2, PLEKHA1, GPR12, RBBP8, SERPINA1, PRDM16, CARMIL1, PTBP2, HPSE2, ASTN2, ABHD17C, IRAG1, NOA1, PHACTR1, SLC9B2, TMEM51, IER3, FHL5, CRHR1, ZSCAN23,
TRIM31, HLA-B, STAT6, NOL4L, H2BC11, LEPR, H2BC13, ZDHHC5, ONECUT2, CCDC63, ADAMTSL4, TRPM8, CFDP1, MEF2D, WNT3, C2, TGFB3, TARS2, OR2B3, BTN2A2, SUGCT, FXN, GPR149, TSPAN2, FGF6,
NSF, GJA1, IFT81, PRKG1, PLEKHM1
